Organism: Homo sapiens
Source: Rat Genome Database disease ontology annotations
Evidence codes: EXP inferred from experiment; IAGP association of genotype and phenotype

Genes annotated directly (1):
- GLE1 (GLE1 RNA export mediator): EXP from CTD; IAGP from ClinVar; IAGP from OMIM; 2 more

Disease: Congenital Arthrogryposis with Anterior Horn Cell Disease
This disease is an autosomal recessive neuromuscular disorder with highly variable severity. Affected individuals present at birth with generalized contractures manifest as arthrogryposis multiplex congenita (AMC). Patients have severe hypotonia with respiratory insufficiency. The disorder also includes multiple congenital anomalies associated with AMC and hypotonia, including high-arched palate, myopathic facies, and bulbar weakness. Neuropathologic studies demonstrate severe loss of anterior horn cells in the spinal cord, as well as diffuse motor neuron axonopathy.
Identifier: DOID:9003573
Synonyms: CAAHD; LAAHD; LETHAL ARTHROGRYPOSIS-ANTERIOR HORN CELL DISEASE SYNDROME; lethal arthrogryposis with anterior horn cell disease
Parent terms: is a arthrogryposis multiplex congenita; is a MOTOR NEURON ATROPHY
